Organism: Mus musculus
Source: MSigDB 2026.2.Mm, Mammalian Phenotype Ontology

Members (16):
Dph6, Slamf9, Plpp6, Itgam, Nfkb2, Itgax, Ticam1, Ftx, Ptprc, Arhgef1, Duoxa2, Sik3, Klra17, Pld4, Bcl3, Prkdc

Gene list: MP_INCREASED_PLASMACYTOID_DENDRITIC_CELL_NUMBER
greater number of phagocytic dendritic cells that are morphologically similar to plasma cells, but do not express B lineage markers, and produce large amounts of alpha/beta interferons (IFN-/) in response to viral and bacterial stimuli
Exact source: MP:0008524
